actomyosin contractile ring contraction
Homo sapiens, Gene Ontology annotations

The process of an actomyosin ring getting smaller in diameter, in the context of cytokinesis that takes place as part of a cell cycle.

Identifier: GO:0000916
Synonyms: actomyosin contractile ring constriction; contractile ring contraction involved in cell cycle cytokinesis; cytokinesis, actomyosin ring contraction
Parent terms: is a contractile ring contraction; part of actomyosin contractile ring organization
Aspect: biological process
Evidence codes: TAS traceable author statement

Genes annotated directly (1):
- VPS4A (vacuolar protein sorting 4 homolog A): involved in, TAS PMID:28242692

Complexes and other annotated entities (1):
- ESCRT-III complex: involved in, TAS PMID:28242692
